Organism: Homo sapiens
Source: Gene Ontology annotations
Aspect: molecular function
Evidence codes: IDA direct assay; IEA electronic annotation

Genes annotated directly (5):
- NCAPG2 (non-SMC condensin II complex subunit G2): enables, IDA PMID:20622854
- NCAPD3 (non-SMC condensin II complex subunit D3): enables, IDA PMID:20622854
- L3MBTL1 (L3MBTL histone methyl-lysine binding protein 1): enables, IDA PMID:17540172
- MBTD1 (mbt domain containing 1): enables, IDA PMID:19841675; IDA PMID:32209463; IEA
- L3MBTL2 (L3MBTL histone methyl-lysine binding protein 2): enables, IDA PMID:19233876; IEA

GO term: histone H4K20me1 reader activity
A histone reader that recognizes a histone H4 monomethylated at lysine 20.
Identifier: GO:0140117
Parent terms: is a histone H4 reader activity
